microRNA set: NONMMUG042646
Species: Mus musculus
Database: miEAA, NPInter mature

microRNAs (1):
mmu-miR-5129-3p
